Transcription factor: ZFP91 (ZFP91 zinc finger protein, atypical E3 ubiquitin ligase)
Species: Homo sapiens
Database: ChEA3 tissue library, liver
Content: genes co-expressed with the factor in samples of this tissue

Co-expressed genes (300):
ZBTB6, ATP13A3, ARHGEF12, STRN, TRIP12, PAK2, SYNCRIP, ZNF510, PDCD6IP, GTF2A1, PURB, CHAMP1, FAM120A, SECISBP2L, FKTN, DDX6, PICALM, CNTF, ZDHHC5, PKN2, FBXO45, IDE, IPO7, ACAP2, WDR3,
EIF3A, TNKS2, GTF3C4, IPO8, PCYT1A, IREB2, BTBD1, ZBTB44, PTPN11, NUP153, TUBB8P1, DPY19L1, RBAK, SOCS4, SMIM13, RC3H2, RANBP6, UBXN7, EXOC5, OPA1, PLAA, TOP2B, UBP1, RPL7AP2, UBQLN1,
TMX2P1, CTC-325H20.7, SUZ12, CLTC, TCF12, FBXO28, ZKSCAN8, TRIM44, PALS1, CSDE1, SNX13, RBM27, RABEP1, CYCSP24, ERBIN, SPAG9, HAUS6, DPP8, MTCO3P29, VIRMA, AREL1, FBXO30, KLHL9, RP11-192M23.1, DNAJC21,
ABRAXAS2, CCNT1, ENTPD7, GNA13, CPSF2, TEAD1, MKLN1, RNF169, NF1, CAB39, RP11-12D24.6, XPO4, KCTD9, KCNJ5-AS1, PTAR1, UHMK1, KPNA4, ATL3, KLHL11, SUMO2P19, UBE3C, ETF1, SCYL2, TOGARAM1, GSK3B,
KATNAL1, SP1, AGFG1, DLG1, PDZD8, NCBP1, CHUK, DDX21, RLIM, BAZ1B, DIP2B, MCMBP, MAK16, CTAGE7P, RANBP9, ZNF146, YWHAG, INTS2, SLK, FEM1B, ZBTB26, PDS5A, TASOR2, CBL, LRRC58,
KPNA1, KDM1B, OSBP, CKAP5, USP32, PAICSP1, AKAP11, AL109923.1, ZFR, NAA50, KIF13A, NOTCH2, MED13, UBE2E1, OXSR1, SRSF1, TASOR, MTX3, ARCN1, RP11-210N13.1, SNX19, MTND4LP9, USP47, TNPO1, ACTR2,
RP11-447L10.1, WDR26, PMS2, MFAP3, AC024937.2, ABCE1, AP2B1, LMBRD2, RP11-317N8.4, PPP2R5E, SEC23IP, RCOR1, BACH1, XPO1, RP11-598P20.3, NAA30, EPG5, RP11-330C7.3, NUP58, RP11-526D8.11, CEP120, NSFP1, SAMD8, TBCEL, PRDM10,
PIK3C2A, CAPRIN1, MTCO2P33, CAMSAP1, SLC71A2, MTND3P23, EBAG9P1, ZNF644, MRPL57P8, ITCH, OSGIN2, ECPAS, QSER1, PAFAH1B1, SUMO2P14, ICE1, TRAJ21, NUDT21, NOC3L, HIPK1, HECTD2, RP11-146D12.6, RP11-327I22.3, UBE4A, RAD23BP1,
ZNF664, MIB1, RP11-270F18.2, KB-1410C5.1, RP11-347C12.9, NAA15, PHKBP2, TRAV40, HMGB3P1, TREML5P, RP11-621H8.1, MFN1, G3BP2, TRBV29OR9-2, ANKIB1, ZNF12, PKDREJ, TRAV34, MAP3K2, NAA25, RAB23, RP11-676M6.1, PDCL2P2, RP11-349A22.2, ADAM17,
SELENOI, MSANTD4, RP11-212D19.5, CNOT1, RP11-864J10.2, SYF2P2, EPM2AIP1, CYCSP43, NEK1, AHCTF1, ADNP2, DNAJC13, PP2D1, PIKFYVE, DPY19L1P2, TM9SF3, UBE3A, E2F3, PTBP3, RASA1, ANKRD34C, VN1R83P, CH17-219N22.1, RANBP2, RYK,
CCDC50, RDX, TLK2, PCNX1, TOPORS, MTAP, MRPL51P2, MEF2A, SLC4A7, RP11-109N23.1, DHX36, DDX3X, ZNF24, COPS2, CDK13, RP11-767L7.2, TRAJ26, BAZ1A, EPS15, TRAJ6, CUL3, ATP7A, RP3-425P12.4, GNG12, ITPRID2,
HNRNPK, TRAJ17, DPY19L2P4, RP11-740N7.3, TAF2, RP11-87N3.6, VCPIP1, BPNT2, TRAJ12, SRGAP2D, DHX40, TRAJ13, LARP4, RP4-800G7.3, THAP12, RP11-263C24.3, WASHC4, EXOC8, ZDHHC21, AL358113.1, CTNND1, SETX, SYNJ1, MAN1A2, AC087163.2
